iModulon: ldrC iModulon
Species: Escherichia coli K-12 MG1655
Database: iModulonDB, dataset modulome
Function: Unknown
Category: Unknown
Method: independent component analysis of an RNA expression compendium
Expression variance explained: 0.22%

Member genes:
- ldrA (b4419): small toxic polypeptide LdrA [Function unknown]
- ldrC (b4423): small toxic polypeptide LdrC [Function unknown]
- ldrD (b4453): small toxic polypeptide LdrD [Function unknown]
